# Microarray

Organism: Homo sapiens
Source: Enrichr library Data Acquisition Method Most Popular Genes
Set type: genes that appear most often in gene set libraries or data types
Resource: http://amp.pharm.mssm.edu/Enrichr

Genes (100):
- ACAA2 (acetyl-CoA acyltransferase 2)
- ADORA3 (adenosine A3 receptor)
- AKR1A1 (aldo-keto reductase family 1 member A1)
- APOE (apolipoprotein E)
- ATP5F1A (ATP synthase F1 subunit alpha)
- ATP5F1C (ATP synthase F1 subunit gamma)
- ATP5MC1 (ATP synthase membrane subunit c locus 1)
- ATP5MC2 (ATP synthase membrane subunit c locus 2)
- ATP5MC3 (ATP synthase membrane subunit c locus 3)
- ATP5PB (ATP synthase peripheral stalk-membrane subunit b)
- ATP5PO (ATP synthase peripheral stalk subunit OSCP)
- BRI3 (brain protein I3)
- BSG (basigin (Ok blood group))
- CD74 (CD74 molecule)
- CDTW1
- COX7B (cytochrome c oxidase subunit 7B)
- CYCS (cytochrome c, somatic)
- EEF1B2 (eukaryotic translation elongation factor 1 beta 2)
- FTH1 (ferritin heavy chain 1)
- G0S2 (G0/G1 switch 2)
- GBE1 (1,4-alpha-glucan branching enzyme 1)
- GLUL (glutamate-ammonia ligase)
- GSTA2 (glutathione S-transferase alpha 2)
- HADH (hydroxyacyl-CoA dehydrogenase)
- HMGA2 (high mobility group AT-hook 2)
- HPRT1 (hypoxanthine phosphoribosyltransferase 1)
- HRG (histidine rich glycoprotein)
- HSPA5 (heat shock protein family A (Hsp70) member 5)
- HSPA8 (heat shock protein family A (Hsp70) member 8)
- HSPE1 (heat shock protein family E (Hsp10) member 1)
- IBSP (integrin binding sialoprotein)
- KCNA2 (potassium voltage-gated channel subfamily A member 2)
- KHK (ketohexokinase)
- LDHA (lactate dehydrogenase A)
- LOC499782
- LOC681389
- MPC1 (mitochondrial pyruvate carrier 1)
- MRFAP1 (Morf4 family associated protein 1)
- MRPS5 (mitochondrial ribosomal protein S5)
- NDUFA5 (NADH:ubiquinone oxidoreductase subunit A5)
- NDUFB8 (NADH:ubiquinone oxidoreductase subunit B8)
- NLGN2 (neuroligin 2)
- NME2 (NME/NM23 nucleoside diphosphate kinase 2)
- NPTXR (neuronal pentraxin receptor)
- NREP (neuronal regeneration related protein)
- PECR (peroxisomal trans-2-enoyl-CoA reductase)
- PGAM1 (phosphoglycerate mutase 1)
- PGAP6 (post-GPI attachment to proteins 6)
- PGK1 (phosphoglycerate kinase 1)
- PNP (purine nucleoside phosphorylase)
- POPDC2 (popeye domain cAMP effector 2)
- PRDX1 (peroxiredoxin 1)
- PRPH (peripherin)
- PSMB3 (proteasome 20S subunit beta 3)
- PSMB7 (proteasome 20S subunit beta 7)
- PSME1 (proteasome activator subunit 1)
- PTS (6-pyruvoyltetrahydropterin synthase)
- RACK1 (receptor for activated C kinase 1)
- RARRES2 (retinoic acid receptor responder 2)
- RGD1309529
- RGD1310316
- RGD1561181
- RGD1561926
- RGD1562690
- RGD1563438
- RGD1564596
- RGD1564906
- RPL10 (ribosomal protein L10)
- RPL10A (ribosomal protein L10a)
- RPL23 (ribosomal protein L23)
- RPL32 (ribosomal protein L32)
- RPL39 (ribosomal protein L39)
- RPL6 (ribosomal protein L6)
- RPS10 (ribosomal protein S10)
- RPS11 (ribosomal protein S11)
- RPS15 (ribosomal protein S15)
- RPS17 (ribosomal protein S17)
- RPS19 (ribosomal protein S19)
- RPS20 (ribosomal protein S20)
- RPS3A (ribosomal protein S3A)
- RPS6 (ribosomal protein S6)
- RPS8 (ribosomal protein S8)
- RPSA (ribosomal protein SA)
- RT1-DA
- SDHB (succinate dehydrogenase complex iron sulfur subunit B)
- SELENOF (selenoprotein F)
- SELENOP (selenoprotein P)
- SLC6A4 (solute carrier family 6 member 4)
- SMAD5 (SMAD family member 5)
- SOD1 (superoxide dismutase 1)
- SPARC (secreted protein acidic and cysteine rich)
- TACR1 (tachykinin receptor 1)
- TCP1 (t-complex 1)
- TPT1 (tumor protein, translationally-controlled 1)
- TSC22D1 (TSC22 domain family member 1)
- TUBB4B (tubulin beta 4B class IVb)
- TXN (thioredoxin)
- UQCRH (ubiquinol-cytochrome c reductase hinge protein)
- VDAC2 (voltage dependent anion channel 2)
- ZFP36L1 (ZFP36 like 1 zinc finger CCCH-type)
